Transcription factor: skn-1 (BZIP domain-containing protein;Protein skinhead-1)
Species: Caenorhabditis elegans
Database: TFLink, small- and large-scale evidence

Targets (1983):
cye-1, hphd-1, clec-63, kgb-1, col-185, rpl-10a, mocs-1, mom-1, kvs-3, col-144, chil-23, cgp-1, symk-1, his-41, hrg-1, metl-2, spe-39, tsfm-1, his-72, rps-3, ruvb-2, ave-1, ima-1, oatr-1, rps-11,
ctf-8, dnj-28, nap-1, npp-6, sec-61.B, sar-1, nuo-3, snr-4, npp-7, ahcy-1, syp-3, unc-45, rocf-1, nkat-3, rpl-19, col-2, acin-1, gcn-1, mtx-1, hpo-9, ucr-2.2, btf-1, snt-2, zyg-1, wee-1.3,
slc-30A9, dog-1, dot-1.1, twk-10, klp-18, ama-1, cnk-1, epg-7, srh-16, tbb-2, tbc-1, nhr-177, natb-1, rcor-1, dhs-25, sma-9, eif-2Bdelta, sel-9, dpl-1, cbl-1, pqbp-1.1, ipla-2, dlc-1, rnh-2, hsp-110,
snx-13, unc-16, lin-40, ech-4, har-1, polk-1, eif-6, arid-1, apt-9, lem-4, rps-12, ufd-1, wdr-20, let-630, cku-80, his-4, ceh-83, perm-3, zip-9, hsp-90, smgl-2, cox-4, zfp-3, gas-1, let-92,
rha-1, dpy-22, rpb-7, slc-25A42, hmg-6, madf-11, mig-22, ttc-7, act-2, chk-1, cul-3, nurf-1, rpl-10L, ubxn-3, smc-6, hsp-3, algn-13, rps-3A, ung-1, dna-2, cyk-3, dagl-2, nduf-6, ess-2, mars-1,
dnj-13, efl-1, emb-1, slc-36.3, cul-4, sip-1, prpf-4, ntl-11, uri-1, prx-19, dbt-1, vdac-1, nola-3, let-504, tre-1, gopc-1, kin-3, toc-1, lec-9, erfa-1, pde-6, fkb-2, rme-1, rde-4, rps-8,
klp-11, ril-2, rpn-11, hxk-2, pitr-1, alh-1, syf-1, dhs-12, edc-4, dhs-2, rskn-1, imb-1, pak-2, wdr-48, dod-21, alh-6, sgt-1, mrpl-55, eef-1G, cic-1, csc-1, mrps-16, eif-3.I, cash-1, itsn-1,
ift-43, clec-78, ugt-20, ddx-15, icln-1, let-391, emc-6, rict-1, rpt-1, romo-1, clec-62, rnf-121, sam-4, top-2, trpp-11, smr-1, san-1, mrpl-20, drap-1, cdk-9, marc-6, baf-1, evl-14, utp-20, tomm-20,
spat-1, gid-8, lis-1, ubq-2, met-1, irg-2, ifg-1, rps-25, wip-1, rbx-1, rde-3, ubc-7, calu-2, fipr-17, smo-1, arx-3, lpd-2, ncbp-2, exos-9, npp-8, fipp-1, gpx-1, gcs-1, hid-1, nos-3,
daf-3, hmg-4, natc-1, clic-1, cct-5, mrpl-15, arx-2, erh-1, orc-5, gsy-1, cogc-8, kbp-3, tag-65, mrps-21, tmed-4, pept-1, aman-2, rbc-2, nath-10, cogc-4, nhr-291, sod-1, ran-5, mrg-1, oga-1,
ced-8, rpl-26, cpf-1, rad-54.L, trap-3, mtm-9, xnd-1, asm-2, bet-2, tsp-21, osm-5, hrpf-2, lact-9, eef-1B.2, dnc-4, cup-14, cel-1, lpd-6, dnj-22, abts-4, nhr-65, ubc-22, fbxa-11, snr-6, dad-1,
cyn-3, eri-5, smu-1, mlc-5, atg9, tag-322, ubc-12, lin-7, hipr-1, act-3, slrp-1, mrt-2, ccch-1, ooc-3, ire-1, clec-87, ubl-5, ekl-4, fars-1, psf-2, mbf-1, ech-2, mrpl-28, mpk-2, mth-2,
atad-3, mev-1, sol, idhg-1, rad-8, unc-85, sly-1, cogc-2, imb-3, mdt-1.2, rpn-5, kbp-1, stl-1, eef-1B.1, disl-2, lgg-2, dhs-9, comt-3, npp-19, ajm-1, rab-14, mis-12, nubp-1, pnc-1, ced-9,
rpc-1, tsn-1, mct-3, cgt-2, mif-2, ivns-1, hrg-4, puf-9, mrps-31, rbg-2, hum-2, rpl-6, pole-4, tbc-20, rpn-2, dhhc-14, ints-11, vps-60, acl-6, swsn-1, mrpl-39, zip-4, gst-16, rfl-1, allo-1,
nrd-1, pkc-3, jhdm-1, pdi-6, mrps-15, ego-2, clec-143, lig-4, ima-2, attf-3, scpl-3, spe-48, malt-1, pas-1, nrf-6, rsp-6, cdk-5, clpp-1, tkt-1, npp-12, thoc-7, rpn-7, sax-1, nrde-4, rsp-3,
nhr-104, rskd-1, daf-10, rrf-2, mrps-9, pid-3, psf-1, slc-25A32, shc-1, nprt-1, memb-1, tyra-2, tbc-14, aagr-3, vps-35, cebp-2, sod-4, cyn-11, cpr-3, ugt-39, mif-3, atp-5, eif-2Bbeta, lsm-7, prx-6,
jun-1, aqp-9, pdi-3, cest-10, npr-4, abce-1, zipt-11, his-3, kin-14, alg-5, app-1, maph-1.3, pqn-41, col-42, tftc-1, ttc-4, vpr-1, slc-17.6, sec-5, sdc-1, puf-12, kin-29, mrpl-17, nefr-1, capg-2,
rpl-38, rab-5, ceh-39, nra-2, mut-7, arl-8, cec-3, rps-21, bud-31, rbm-42, ugt-5, hat-1, ssl-1, arf-6, gei-6, tmed-10, hacd-1, pdhb-1, rheb-1, lst-6, dnj-24, strm-1, moc-1, aps-3, mrpl-23,
apm-1, uba-5, cox-6B, gmps-1, mbk-1, atfs-1, nsun-1, tmbi-4, kbp-4, fbxa-59, arp-11, sec-3, ints-6, ulp-2, sid-5, cytb-5.1, cpf-2, fubl-3, ymel-1, aipl-1, cpr-6, abcf-1, cox-10, zhit-1, gly-9,
arv-1, cnb-1, npp-9, nhl-2, ttr-37, cyc-1, gcc-1, sir-2.2, eif-3.E, nhr-183, ufd-2, eif-3.H, nmat-2, sre-23, hinf-1, agt-2, mdh-2, peb-1, fbxa-77, pri-2, hsr-9, twk-33, dcaf-1, unc-59, nhr-182,
dnj-10, C51G7.1, ldb-1, sacm-1L, tba-2, thoc-5, cyd-1, eor-1, islo-1, lsm-6, srz-62, hda-1, algn-5, let-418, asb-2, abhd-5.2, tin-9.2, FKBP-2, rps-5, hrpa-1, eef-2, cpt-2, cyb-1, rpl-23, dyf-3,
sav-1, hmit-1.1, gbas-1, usp-39, snb-1, mlk-1, rps-14, rpl-41.2, col-71, ekl-1, ipla-3, trpp-10, enu-3.1, ubr-5, mcm-10, trxr-1, ptrn-1, htz-1, tag-353, nstp-8, cyp-33C4, dao-5, ccm-3, dlk-1, fau-1,
nduf-2.2, ska-3, catp-7, cgh-1, rbm-3.2, nhr-203, asg-1, tbb-6, hmp-1, mix-1, rps-17, fmo-5, tag-124, lgg-1, timm-17B.1, xpb-1, fib-1, gst-35, nhr-58, atp-3, col-8, cyp-33C8, acox-1.3, nmad-1, npp-10,
phip-1, mrpl-35, cap-2, lbp-6, fbxa-88, snu-66, akap-17A, gmn-1, egl-27, cyl-1, dgat-2, srpa-72, vps-2, zwl-1, nac-3, rfp-1, pph-4.2, nit-1, cdr-4, rsks-1, smcl-1, ragc-1, nhr-228, sto-1, cap-1,
gst-38, nape-1, tba-7, bris-1, epn-1, eif-3.G, rsr-1, uggt-1, nol-6, gst-4, ogt-1, catp-5, epg-9, plc-2, mif-1, kin-1, rps-15A, gfm-1, homt-1, pha-4, sym-4, rpl-37A, lev-9, mtr-4, irld-6,
coa-7, chin-1, kcc-2, acs-2, aps-1, dph-2, ints-4, syd-2, sas-6, nhr-117, csb-1, bir-1, dhhc-7, mrps-28, scc-2, gex-3, cdc-48.1, pin-2, fbxa-76, rga-2, pab-1, gtsf-1, xpa-1, tatn-1, pole-1,
mdt-18, clec-104, acl-1, algn-6, fbxb-58, srh-10, pfd-6, eif-1.A, nhr-88, rme-6, gst-5, lsm-5, ztf-17, paa-1, wapl-1, col-72, mrck-1, alg-2, zip-10, mdl-1, ceh-99, sds-22, cyp-43A1, ile-2, cnt-1,
lsy-2, cpsf-1, ect-2, tub-2, col-63, ril-1, hlh-11, cec-5, cct-1, agef-1, snr-2, mrs-2, rpl-39, spl-1, zfp-1, pro-1, sel-5, otpl-3, erfa-3, sdhd-1, mrpl-49, irg-3, ska-1, eaf-1, dnj-7,
ikke-1, selt-1.1, bli-6, atgp-1, wdr-46, atp-2, ctsa-4.2, denn-4, gly-5, mrpl-2, rsa-1, pbs-2, lin-59, nep-22, impt-1, csn-5, haf-6, mul-1, srr-4, rbr-2, nars-2, gpr-1, hyl-2, mtm-5, lin-14,
fbxa-18, alh-10, acs-19, hrpk-1, npp-23, cls-2, urm-1, iscu-1, wdr-23, atg-18, daf-22, mcrs-1, vha-15, npp-13, lin-23, ugt-22, rps-26, dnj-20, vps-37, pdi-2, uba-1, sor-3, supr-1, wwp-1, glr-6,
sph-1, rpl-36, ergi-3, etr-1, cpr-4, col-38, rpl-15, daf-15, abtm-1, eif-3.J, ghi-1, bath-40, mrpl-47, mif-4, ubc-6, pas-5, cbp-1, mvb-12, pch-2, mom-4, cyn-1, moag-4, vamp-7, srr-10, gst-36,
nas-10, gst-25, panl-3, tag-30, gst-30, abhd-11.2, msra-1, taf-3, mef-2, polh-1, mdf-1, rnp-6, hpo-8, trap-4, rps-9, hex-3, eef-1A.1, tiar-1, tbcd-1, cdk-7, mek-5, mrps-7, larp-1, nfm-1, ugt-18,
ears-2, rpl-9, clu-1, fbxc-44, rpl-3, cnnm-2, rbg-1, daf-16, hst-1, rib-2, vha-12, ncs-5, pab-2, mcm-7, sem-5, set-21, nhr-209, wht-7, ilkp-1, sas-5, pdp-1, aha-1, cdc-14, lpd-3, ints-9,
rps-18, mec-10, rsp-1, cids-1, sma-10, simr-1, npp-14, sax-7, tent-5, unc-57, rack-1, icd-1, clec-72, pcrg-1, gss-1, eif-3.C, sep-1, cdr-6, glb-25, efhd-1, pdxk-1, rsp-2, syx-5, glo-4, tom-1,
tmed-1, sin-3, mai-2, vha-14, tap-1, dus-2, prdx-2, tiar-2, dhs-8, umps-1, cdl-1, mex-1, vbh-1, clsp-1, cebp-1, angl-1, cdkr-3, mel-46, mdt-19, mys-1, eat-16, sel-10, srw-54, rab-7, rsl-24D1,
ampd-1, apg-1, nex-1, unc-80, dnj-16, ugt-12, mrps-17, nhr-57, dnj-12, pgp-6, plrg-1, usp-14, vps-51, ubc-3, aars-2, tag-77, bcat-1, fnta-1, cwc-15, lsm-1, nol-58, shpk-1, usip-1, lin-9, sqv-6,
rpa-2, pde-12, gck-1, uev-1, mcm-6, tim-1, ned-8, ceh-37, acs-7, micu-1, cox-6C, lbp-9, rde-2, epg-6, par-5, cct-8, xbp-1, spd-5, dpy-27, hcp-3, cids-2, vig-1, cisd-3.2, nhr-256, tpp-2,
arf-1, sax-2, rde-10, skr-3, swsn-3, dnj-1, tag-340, sti-1, nhr-112, rbm-3.1, acy-1, lsy-12, fzy-1, cdt-2, tppp-1, pqn-51, clec-186, alx-1, ubr-4, rpn-9, set-4, pms-2, nfx-1, pat-6, rpl-5,
rbm-7, cpz-2, mel-26, vps-45, dnpp-1, rpl-36A, rps-10, cJTB-like, snt-4, mog-1, sco-1, wdr-5.3, ahsa-1, snap-1, rpl-35, isy-1, mrpl-9, atf-7, ppgn-1, unc-11, btb-9, srp-2, ssup-72, ceclc-5, rpia-1,
lin-10, lmtr-3, sftb-2, chd-7, emr-1, kars-1, isw-1, chaf-1, tin-9.1, gspd-1, nhr-49, drr-2, hrpr-1, gst-6, ntl-2.1, mtss-1, mut-16, brc-1, smu-2, rbm-5, atg-9, rec-1, pcp-1, aakb-2, trap-2,
nhr-255, cyp-33C7, pqn-70, pcmd-1, fbxa-32, slc-25A37, pafo-1, tag-115, kbp-5, nhr-68, fkh-7, tag-342, gsto-1, let-607, tag-325, ric-19, pvf-1, rrsr-1, sod-2, lin-35, ctf-4, sec-61.A, nep-26, pqn-87, msp-38,
pfd-3, dhs-13, ndx-6, lec-1, zipt-1, rpl-17, sec-24.1, cul-1, dvc-1, mrps-25, arx-6, ftn-1, nhr-56, cdk-12, nas-39, sec-12, nuo-1, cdk-1, act-4, rsp-8, vps-25, cept-2, nhr-247, hira-1, ucr-2.1,
dnsn-1, rpl-18, rps-7, tufm-1, sel-12, daf-31, reps-1, oac-7, mogs-1, ttr-48, emb-4, atf-6, mbk-2, ugt-64, rsu-1, mxl-2, dlat-2, fcd-2, nxf-1, rad-51, atm-1, nsun-5, cec-4, glp-4, rpl-31,
pig-1, ttb-1, chaf-2, dct-17, cccp-1, ifet-1, eas-1, pho-1, dnc-3, slc-17.5, mpz-3, tbc-11, rpsa-1, bub-1, gst-7, crn-7, pifk-1B, mes-6, pcf-11, acs-21, uggt-2, mics-1, spat-2, dgk-2, dpy-23,
ant-1.1, tbck-1, tin-13, mma-1, rfc-2, zip-1, rps-6, cyp-13A8, cpz-1, arf-5, ufd-3, ppm-1.A, hpk-1, mcd-1, rom-5, nhr-142, gst-1, tasp-1, nipi-3, abhd-12, ztf-27, haf-3, srsx-29, srh-237, ugt-48,
rsp-7, cox-5A, marb-1, rbm-25, cfim-1, srh-269, rps-20, cdk-11.1, gars-1, nhr-119, lrk-1, csnk-1, rpl-35A, unc-32, plc-3, spds-1, his-48, grk-1, maa-1, aat-7, egl-4, npp-3, his-24, asp-8, npr-23,
madf-2, egl-21, pigm-1, pbs-4, swsn-6, scc-1, piga-1, rnf-1, mans-3, ipla-6, pcn-1, eel-1, vha-16, ncr-1, rsr-2, fbxa-63, ced-5, rpn-6.1, pptr-2, rpl-8, clec-204, utx-1, sars-2, pinn-1, glrx-10,
ubh-2, din-1, pdr-1, fic-1, lido-7, nhr-13, fld-1, ppm-1.H, ubxn-6, klc-1, btbd-10, fbxa-115, rpl-34, clec-53, pck-2, flap-1, srpa-68, lep-2, asd-2, rrf-3, atg-16.1, srh-2, vps-32.1, cav-2, epc-1,
gst-43, znf-598, pas-4, hsp-6, lys-8, ubc-25, set-26, clh-5, scyl-1, mre-11, alh-9, lin-45, epg-5, mlcd-1, zyg-8, lit-1, sqv-3, mrpl-37, hach-1, cpna-3, ints-5, fbxa-90, rft-2, pix-1, riok-1,
icp-1, akt-2, SRP54, ifc-2, rnr-1, nhr-12, gad-1, mekk-3, cnp-3, mppb-1, cyn-4, rop-1, bath-42, ima-3, ugt-19, rad-23, exo-1, patr-1, npp-25, mig-38, emb-5, gna-1, mppa-1, anmt-2, cest-25,
gsp-2, lgc-47, pgph-3, fbxa-67, gbh-2, pbs-3, tcer-1, asg-2, krr-1, rpl-7, gtbp-1, hel-1, rad-54.L2, szy-20, cest-8, nep-17, taap-1, lmp-1, egg-5, hsp-17, frm-2, usp-48, rpn-13, rpt-2, madf-8,
asp-5, fbxc-54, copa-1, pfd-5, gst-32, mdt-22, aex-6, ucr-1, lin-28, unc-60, abhd-3.2, bas-1, rpb-11, cdc-48.2, aat-3, fbxa-79, pas-2, trpp-9, hlh-30, smg-1, rpl-7A, mask-1, rpl-28, spn-4, ins-39,
exos-8, abcf-2, hsp-60, trap-1, mtm-3, cdc-6, csn-1, nhr-154, haf-7, ceh-92, gfi-3, tost-1, rps-28, ubc-21, pdhk-2, tipn-1, pelo-1, scav-6, erm-1, icd-2, jmjd-1.2, mtcu-2, ari-1.4, fubl-2, usp-5,
aakg-5, sdha-1, pat-4, ttc-37, bmy-1, pcp-2, sec-16A.2, npp-16, pfs-2, cpn-3, pif-1, chmp-7, let-70, smd-1, sas-4, kup-1, sta-1, timm-23, sqd-1, rpl-12, rilp-1, metl-6, pas-3, drd-1, ugt-13,
hcp-6, rpl-18A, lbp-4, mes-2, lpd-7, bre-4, ltah-1.2, hif-1, clec-68, dhhc-10, skn-1, sptf-2, sdz-1, nhr-3, strl-1, ife-3, mcm-4, rbd-1, emb-27, zyg-9, misc-1, ugt-58, ubql-1, pbs-6, ify-1,
akir-1, inf-1, metl-17, klp-19, ife-2, mrpl-19, arx-4, hars-1, skpt-1, hum-5, tofu-1, zipt-9, jmjd-4, snpc-1.1, clec-51, klp-16, gst-31, fbxb-72, srh-166, rplp-0, hrpu-1, jtr-1, spg-7, ran-4, cra-1,
wht-3, gmeb-1, daf-18, pas-6, pus-1, rab-18, pph-4.1, cyn-10, fshr-1, cup-2, mrpl-1, rsa-2, psf-3, rnh-1.0, miz-1, sftb-1, rpb-8, rnp-2, athp-1, isp-1, gst-27, mrpl-45, smg-8, acly-1, rbm-39,
wve-1, unc-23, spas-1, nhr-48, mys-4, nuo-2, dhhc-9, ddx-17, spdl-1, nfya-1, acox-1.1, unk-1, nars-1, fbxa-176, lin-46, ccdc-47, rps-29, rps-4, copz-1, uaf-2, prp-31, fkh-9, nlp-40, pud-3, fbxb-85,
rpb-12, hyls-1, moa-2, hpr-9, grld-1, mog-3, bath-36, Y54G9A.7, mce-1, sqst-1, unc-108, hmgr-1, pqn-27, snpc-4, pola-1, pqn-80, sma-2, stip-1, tag-281, grp-1, vha-17, apb-1, erp-44.1, klp-15, molo-1,
gst-13, rpt-3, manf-1, ani-1, egli-1, rsy-1, nfyc-1, piit-1, kle-2, tag-52, rpb-10, lin-53, suco-1, chst-1, npp-5, lsy-13, rpl-11.2, rps-19, nol-56, rbbp-5, pash-1, abts-1, mdt-26, sld-2, cysl-2,
nspc-17, smc-5, vps-4, rpn-12, tfg-1, fbxc-23, unc-116, clec-150, him-17, cdt-1, ppk-3, hpo-18, snx-1, rpb-4, fcho-1, phf-15, plp-2, nhr-85, scl-2, fbxa-85, hmg-20, hsp-1, cyp-33C6, mrpl-44, vha-9,
cyn-7, aka-1, clec-126, nhr-92, hda-11, hrg-6, pqn-59, nud-1, ubc-18, cor-1, cest-4, unc-61, asd-1, swp-1, spe-6, glit-1, pabp-2, unc-14, ccch-3, rpl-32, nol-10, ubh-4, vps-33.1, algn-10, ugt-7,
aco-2, mcm-5, pigx-1, rbg-3, ruvb-1, mcm-2, mak-2, rme-8, unc-115, hst-6, pan-1, hrg-7, nrde-2, cest-5.1, dhs-1, pir-1, nhx-5, prcc-1, mpz-5, imp-2, arrd-19, dnj-9, let-754, nog-1, rsp-5,
set-16, dscc-1, aly-2, immt-1, rgs-1, usp-33, sptl-3, lex-1, paqr-1, xdh-1, crh-1, arrd-6, hprt-1, vha-13, rpl-30, spd-2, git-1, rps-2, sym-3, phb-1, hpo-35, copd-1, unc-40, clec-265, pqn-21,
let-23, cct-6, mff-2, pqn-20, dhc-3, ets-6, prp-8, gly-7, snpc-3.4, mep-1, gst-2, larp-5, rab-8, kel-3, rpl-22, mrps-6, hip-1, ddi-1, rab-3, sop-3, mrps-35, lap-1, rps-15, rpb-3, dnj-11,
atp-1, eif-3.B, fbxa-134, spc-1, ufbp-1, mrps-24, aqp-11, cyc-2.1, ccf-1, myrf-1, bag-1, let-716, epg-4, mboa-7, gpb-2, rabn-5, ant-1.2, nhr-143, gob-1, aps-2, hint-3, ctns-1, rpl-14, rpl-13, taf-12,
ccnk-1, sri-5, bub-3, pbs-1, rund-1, sms-2, plk-1, otub-2, taf-6.2, enpl-1, gcy-7, nhr-50, try-5, taf-4, snrp-40.1, klf-1, rtfo-1, ltd-1, spk-1, mrps-10, nhl-3, rbm-12, ztf-7, spp-3, gst-42,
zip-2, rps-24, rsd-3, fbp-1, tbg-1, tcab-1, dcn-1, vha-8, mdf-2, got-2.2, maea-1, coa-3, rga-8, exos-4.1, mtch-1, pbs-7, egl-30, ubq-1, rpl-23A.2, sop-2, ash-2, kat-1, istr-1, math-33, phb-2,
gei-14, figl-1, cox-5B, dli-1, gcn-2, lin-13, rpn-3, attf-2, ugt-26, acaa-2, usp-3, hal-3, seip-1, rgef-1, set-2, lst-5, lron-10, rcq-5, gsr-1, ints-1, fbxc-58, clp-9, dnj-14, serp-1.1, snx-3,
rgr-1, abcf-3, copg-1, agl-1, xbx-6, pqn-71, mib-1, mrps-18B, glb-1, gpap-1, scav-3, mcm-3, nhr-184, ifbp-1, orc-3, cmk-1, gst-44, mnk-1, par-2, mig-5, maph-1.1, dnj-19, wrm-1, prp-19, rpt-4,
rde-8, pisy-1, hmgs-1, dcp-66, ssb-1, sdz-8, pcaf-1, daf-41, fbxa-51, rbm-28, nhr-40, rab-39, ceh-38, spr-1, hst-2, cyk-4, rpt-5, lpd-9, czw-1, npp-22, tag-280, calf-1, wdr-5.2, farl-11, vhp-1,
cdk-2, mrpl-18, clec-41, sftd-3, vps-28, hrpu-2, lin-15B, npp-18, srd-4, snr-1, lin-49, lmd-2, smn-1, wago-4, lin-61, dpm-3, vnut-1, ubc-9, skih-2, dlst-1, rme-4, snf-6, plpp-1.3, twk-5, crn-4,
tofu-5, ppm-1.G, ubxn-2, rpl-4, sars-1, syf-2, nfi-1, ags-3, ddo-2, hxk-3, sec-61.G, prmt-1, fbxb-88, dld-1, ets-4, fce-2, mog-4, wdr-12, mafr-1, rpt-6, idhb-1, txdc-9, phm-2, cdk-4, his-1,
ubc-20, ran-1, his-35, chch-3, fust-1, nhr-86, adm-2, ndc-80, ift-81, mat-1, mut-15, trm-2A, dyf-11, tars-1, rab-11.1, arrd-18, sec-15, smc-3, lin-36, vha-1, mdt-6, rpl-24, taf-10, npp-1, dhs-11,
teg-1, ppfr-2, Y74C10AM.1, gst-9, com-1, lin-66, rpn-1, fkb-6, rae-1, rps-27, ubxn-1, nuo-6, thoc-3, lim-8, ccar-1, sgk-1, act-1, srf-3, nhr-101, nhr-34, rfc-4, btb-16, nhr-237, ddx-19, rpl-21,
ero-1, cdk-11.2, cca-1, ddp-1, eif-2beta, mpdu-1, eif-2Bepsilon, mrpl-12, pfd-1, amx-1, cct-7, ech-5, snr-3, try-3, iff-2, dnc-1, copb-2, smg-2, ran-3, sws-1, mrp-2, tmem-107, ppm-2, kel-1, nduf-9,
spcs-2, fbxa-50, knl-1, ftt-2, ribo-1, trr-1, cars-1, fan-1, knl-3, nasp-2, clec-66, rpl-29, rps-27A, scc-3, frg-1, pmk-2, lgc-25, pfd-4, sdc-2, rps-23, wrb-1, scd-1, ippk-1, rpoa-12, ccz-1,
nhr-47, gst-12, gsa-1, unc-33, spd-1, praf-3, cox-14, pas-7, fbxc-19, tag-72, acs-6, ceh-6, phf-14, cct-2, sna-2, tank-1, klp-7, iff-1, sek-3, npp-15, crt-1, ain-1, rpac-19, mrpl-36, bckd-1A,
pri-1, atx-2, fbxa-37, fahd-1, dnj-29, set-17, taf-11.3, lys-2, his-2, ndk-1, tctn-1, sucl-1, serp-1.2, gpr-2, elb-1, metl-1, lin-38, acox-3, fbxa-3, rars-1, lin-54, lsl-1, orc-1, nhr-109, frm-10,
rab-1, cdc-37, hpr-17, gst-20, tbb-1, rps-13, flp-23, rpn-8
